# UACA

Organism: Homo sapiens
Source: Enrichr library BioPlex 2017
Set type: proteins that physically interact with the named protein or belong to its complex
Resource: http://bioplex.hms.harvard.edu/

Genes (12):
- PNMA5 (PNMA family member 5)
- MIS18A (MIS18 kinetochore protein A)
- VTN (vitronectin)
- TIGD7 (tigger transposable element derived 7)
- CCDC102B (coiled-coil domain containing 102B)
- SYNC (syncoilin, intermediate filament protein)
- GUCY1B1 (guanylate cyclase 1 soluble subunit beta 1)
- BORCS6 (BLOC-1 related complex subunit 6)
- RGS3 (regulator of G protein signaling 3)
- CORO6 (coronin 6)
- PICK1 (protein interacting with PRKCA 1)
- JPH4 (junctophilin 4)
